Organism: Homo sapiens
Source: GenCC gene-disease validity submissions

Genes (1):
- TNK2 (tyrosine kinase non receptor 2): limited (autosomal recessive, PanelApp Australia) PMID:23686771 PMID:27977884

Disease: genetic generalized epilepsy
Identifier: MONDO:0100575
